microRNA set: ABHD17B
Species: Homo sapiens
Database: miEAA, miRTarBase mature

microRNAs (44):
- hsa-miR-3614-5p
- hsa-miR-1247-3p
- hsa-miR-3646
- hsa-miR-4695-5p
- hsa-miR-4433a-3p
- hsa-miR-34b-3p
- hsa-miR-7703
- hsa-miR-6884-5p
- hsa-miR-766-3p
- hsa-miR-3662
- hsa-miR-4649-3p
- hsa-miR-4793-3p
- hsa-miR-4252
- hsa-miR-590-3p
- hsa-miR-3929
- hsa-miR-485-5p
- hsa-miR-512-5p
- hsa-miR-510-5p
- hsa-miR-4768-3p
- hsa-miR-640
- hsa-miR-4478
- hsa-miR-520g-3p
- hsa-miR-548ah-5p
- hsa-miR-642b-3p
- hsa-miR-508-5p
- hsa-miR-1292-3p
- hsa-miR-6808-5p
- hsa-miR-6500-3p
- hsa-miR-4722-5p
- hsa-miR-6720-5p
- hsa-miR-520h
- hsa-miR-4662a-5p
- hsa-miR-6512-3p
- hsa-miR-642a-3p
- hsa-miR-6849-3p
- hsa-miR-7160-5p
- hsa-miR-665
- hsa-miR-940
- hsa-miR-3609
- hsa-miR-1827
- hsa-miR-4276
- hsa-miR-6893-5p
- hsa-miR-5190
- hsa-miR-3664-3p
